Organism: Homo sapiens
Source: miEAA, NPInter mature

microRNAs (12):
- hsa-miR-205-5p
- hsa-miR-485-3p
- hsa-miR-22-3p
- hsa-miR-27b-3p
- hsa-miR-182-3p
- hsa-miR-196b-3p
- hsa-miR-582-3p
- hsa-miR-224-5p
- hsa-miR-139-3p
- hsa-miR-144-3p
- hsa-miR-138-2-3p
- hsa-miR-539-3p

microRNA set: RP4-694B14.5
